readthrough
Homo sapiens, Harmonizome dataset GeneRIF Biological Term Annotations

Set type: biological term
Association: gene-biological term associations from literature-supported statements describing functions of genes
Measurement: association by literature curation

Genes (21):
- MTERF1 (mitochondrial transcription termination factor 1)
- RECQL5 (RecQ like helicase 5)
- APC (APC regulator of Wnt signaling pathway)
- APOC4 (apolipoprotein C4)
- DYSF (dysferlin)
- ATP7A (ATPase copper transporting alpha)
- SCN5A (sodium voltage-gated channel alpha subunit 5)
- RPL4 (ribosomal protein L4)
- MPZ (myelin protein zero)
- MECP2 (methyl-CpG binding protein 2)
- HTR4 (5-hydroxytryptamine receptor 4)
- PPT1 (palmitoyl-protein thioesterase 1)
- MLLT1 (MLLT1 super elongation complex subunit)
- APOC2 (apolipoprotein C2)
- VEGFA (vascular endothelial growth factor A)
- KMT2A (lysine methyltransferase 2A)
- SH3TC2 (SH3 domain and tetratricopeptide repeats 2)
- HAUS7 (HAUS augmin like complex subunit 7)
- KCNQ1 (potassium voltage-gated channel subfamily Q member 1)
- POLR2A (RNA polymerase II subunit A)
- TATDN2 (TatD DNase domain containing 2)
